# TLX3 (T cell leukemia homeobox 3)

Organism: Homo sapiens
Source: ChEA3 tissue library, innate immunity
Content: genes co-expressed with the factor in samples of this tissue

Co-expressed genes (300):
NNAT, LRRC4B, SLC22A17, SBK1, B3GAT1, NKAIN1, APC2, PIANP, CACNG7, TMEM59L, PCSK1N, PALM, TTYH1, CNTFR, SEMA5B, ADGRB2, TSPAN11, MAPT, CELF3, ZNF853, CACNG4, CNIH2, RGMA, EFNB3, BRSK1,
DPYSL5, JPH4, SOX2, SEPTIN3, CSPG5, MEX3A, UBE2QL1, B4GALNT4, TUBB2A, LMX1B, APBA2, SALL2, STMN3, SEPTIN5, PDZD4, CSDC2, GRIK5, NLGN2, L1CAM, TFAP2B, GNAO1, SLIT1, KCNQ2, BRSK2, ZNF423,
NRXN2, APLP1, PODXL2, CORO2B, TRIM67, SNCAIP, CRMP1, RAB6B, SV2A, ATP1A3, RND2, GDAP1L1, SYT13, GOLGA2P7, AUTS2, DKK3, ST8SIA2, ADGRG1, MAGED4, PCBP4, DAB2IP, NACAD, ADGRL1, TMEM108, TAGLN3,
KIF1A, CADM3, NCAN, ABCA3, DPYSL4, DDR1, DCHS1, SIX2, MAPK8IP1, GNG3, NSG2, CALB2, BOC, LYPD1, ATCAY, KIF3C, NYAP1, LLGL1, MLLT11, KLHDC8A, ISLR2, CTXN1, ATP6V1G2, NDRG4, ABAT,
CELSR2, DISP3, PCDHGB6, DNER, CASKIN1, DOK4, PTPRF, PTPRN2, MARCHF4, WNK2, JAM2, POU3F3, MCF2L, BSN, TUBB2B, ZIC4, REEP2, DCLK2, PRR36, ADCYAP1, TUBB3, LMTK3, CADM4, DUSP26, ADAMTS7,
NLGN3, MTSS2, DPYSL3, ATAT1, PSD2, RAB3A, FAM171A2, EFS, NFIX, RGS8, RGMB, TSPAN18, LINGO1, SMIM10L2A, LRRC55, CEND1, OLFM1, KIF5A, PLXNB3, PPP2R2B, SOBP, STMN2, VAT1L, CDH4, SLAIN1,
ZIC1, TUB, CLIP3, SYT11, IFT140, MAST1, B4GAT1, MAP6, GPC2, SCN3B, BRINP1, FGF11, GAL3ST3, SHROOM2, LHFPL4, CLSTN3, POU3F2, PCDHGC4, ARHGAP33, FBLL1, ZNF521, MAGED1, NAP1L3, PIP4K2B, PNMA8A,
KIAA1549L, NREP, RP5-1187M17.10, ADCYAP1R1, CHST10, FMN2, ADCY1, NFASC, ARHGEF25, CCDC184, STMN4, DPP10, CELSR3, MAGED4B, MPP2, PCGF2, MN1, MEGF8, EBF2, SRGAP3, BCL9, MORN4, CELF5, FAM131B, C14orf132,
LRATD1, PKIA, ACTL6B, CACHD1, RCOR2, PLCG1, CPLX2, GDPD2, CACNA1H, ADCY5, ANK2, GPM6A, ZFTA, FEZ1, PAM, NOVA2, CBLN1, SNAP91, AGAP1, VANGL2, SEMA6A, CASTOR3P, GRIA1, DLG5, NMNAT2,
SCRT1, ROBO1, TUBB4A, CRB2, APBB1, BAIAP3, CDH13, PGAP4, NRCAM, MAGI1, SEMA6C, TSPAN7, RBFOX2, NOVA1, CTNND2, PCDHB2, SLC17A6, REEP1, CNTN2, LY6H, ARHGAP35, DNALI1, DTX3, NEO1, SDK1,
IRX2, SGCE, SORCS2, DIRAS3, RBFOX1, PAK5, KCNIP1, MAPK10, ZNF532, STOX2, DCX, NKAIN4, RUNDC3A, SNPH, SLC10A4, CPE, PLXNA2, IL17RD, SRCIN1, DBN1, NEUROG2, MOXD1, NGRN, TMEM35A, IRX1,
XKR7, DAG1, TAFA5, PTPRD, EN1, RFX4, CLSTN1, SCHIP1, INA, MMP15, CD24, TCAF1, ELFN2, ARK2C, SEZ6L, RALGPS1, MIR9-1HG, PJA1, POU3F4, SEMA6D, PAK3, SERTAD4, MDGA1, GPM6B, CDK5R1
